Phenotype: antennal lobe glomerulus VL2a
Species: Drosophila melanogaster
Database: FlyBase phenotype annotations (phenotypic class, or the anatomical structure affected)
Description: VL2 glomerulus at It the dorsoanterior edge of VL2p, ventrolateral to DL2d.
Identifier: FBbt:00007106
Synonyms: antennal lobe glomerulus VL2 anterior compartment; VL2a
Parent terms: is a antennal lobe glomerulus VL2; is a adult olfactory antennal lobe glomerulus

Genes whose perturbation gives this phenotype (2):
- fru (fruitless): fru<GAL4.P1.D> (adult stage, male) PMID:33326795
- nub (nubbin): nub<2> PMID:17220884
